chemokine-mediated signaling pathway
Rattus norvegicus, Gene Ontology annotations

The series of molecular signals initiated by a chemokine binding to its receptor on the surface of a target cell, and ending with the regulation of a downstream cellular process, e.g. transcription.

Identifier: GO:0070098
Synonyms: chemokine-mediated signalling pathway
Parent terms: is a G protein-coupled receptor signaling pathway; is a cytokine-mediated signaling pathway; part of cellular response to chemokine
Child terms with annotated genes: chemokine (C-C motif) ligand 5 signaling pathway (1); chemokine (C-C motif) ligand 19 signaling pathway (2); chemokine (C-C motif) ligand 21 signaling pathway (4); C-C chemokine receptor CCR7 signaling pathway (3); chemokine (C-X-C motif) ligand 12 signaling pathway (7); chemokine (C-C motif) ligand 2 signaling pathway (1); C-X-C chemokine receptor CXCR4 signaling pathway (6); thrombopoietin-mediated signaling pathway (7)
Aspect: biological process
Evidence codes: IBA biological aspect of ancestor; IEA electronic annotation; IGI genetic interaction; IMP mutant phenotype; ISO sequence orthology; ISS sequence or structural similarity

Genes annotated directly (13):
- Ccl11 (C-C motif chemokine ligand 11): involved in, IBA; IEA; ISO
- Ccl2 (C-C motif chemokine ligand 2): involved in, IMP PMID:18584881; IBA; ISO
- Ccl24 (C-C motif chemokine ligand 24): involved in, IBA; ISO
- Ccl5 (C-C motif chemokine ligand 5): involved in, ISS; IBA; ISO
- Ccr2 (C-C motif chemokine receptor 2): involved in, IMP PMID:18584881; ISO
- Cx3cl1 (C-X3-C motif chemokine ligand 1): involved in, IGI with Cx3cr1 PMID:12729461; IBA; ISO
- Cx3cr1 (C-X3-C motif chemokine receptor 1): involved in, IMP (occurs in microglial cell; part of cell chemotaxis) PMID:10415068; IGI with UniProtKB:P78423 PMID:10869418; IGI with Cx3cl1 PMID:12729461
- Cxcl10 (C-X-C motif chemokine ligand 10): involved in, IBA; IEA; ISO
- Gpr35 (G protein-coupled receptor 35): acts upstream of or within, ISO | involved in, ISO
- Mas1 (MAS1 proto-oncogene, G protein-coupled receptor): involved in, ISS; ISO
- Muc19 (mucin 19, oligomeric): acts upstream of or within, ISO
- Ptk2b (protein tyrosine kinase 2 beta): involved in, ISS; ISO
- Tff2 (trefoil factor 2): acts upstream of or within, ISO | involved in, IBA

Genes annotated directly: involved in, IBA (8):
- Ccl4 (C-C motif chemokine ligand 4)
- Xcl1 (X-C motif chemokine ligand 1)
- Ccl1 (C-C motif chemokine ligand 1)
- Ccl12 (C-C motif chemokine ligand 12)
- Ccl3 (C-C motif chemokine ligand 3)
- Cxcl9 (C-X-C motif chemokine ligand 9)
- Ccl6 (C-C motif chemokine ligand 6)
- Ccl7 (C-C motif chemokine ligand 7)

Genes annotated directly: involved in, IEA; ISO (4):
Ackr3, Cxcl17, Gpr25, Gpr75

Genes annotated directly: involved in, IEA (17):
- Ccr10 (C-C motif chemokine receptor 10)
- Ackr2 (atypical chemokine receptor 2)
- Ccr1l1 (chemokine (C-C motif) receptor 1-like 1)
- Ccrl2 (C-C motif chemokine receptor like 2)
- Ackr1 (atypical chemokine receptor 1 (Duffy blood group))
- Cxcr3 (C-X-C motif chemokine receptor 3)
- Ccr6 (C-C motif chemokine receptor 6)
- Xcr1 (X-C motif chemokine receptor 1)
- Cxcr6 (C-X-C motif chemokine receptor 6)
- Ccr9 (C-C motif chemokine receptor 9)
- Cxcr2 (C-X-C motif chemokine receptor 2)
- Ackr4 (atypical chemokine receptor 4)
- Ccr4 (C-C motif chemokine receptor 4)
- Ccr5 (C-C motif chemokine receptor 5)
- Ccr8 (C-C motif chemokine receptor 8)
- Cxcr5 (C-X-C motif chemokine receptor 5)
- Cxcr1 (C-X-C motif chemokine receptor 1)

Genes annotated directly: involved in, ISO (11):
Arrb2, Ccr1, Ccr3, Cxcl11, Cxcl12, Cxcl13, Cxcl6, Foxc1, Gnai1, Mrgprx1, Mrgprx2

Further genes annotated to more specific terms (18):
- Ccl19 (C-C motif chemokine ligand 19)
- Ccl21 (C-C motif chemokine ligand 21)
- Ccr7 (C-C motif chemokine receptor 7)
- Cib1 (calcium and integrin binding 1)
- Cxcr4 (C-X-C motif chemokine receptor 4)
- Entrep1 (endosomal transmembrane epsin interactor 1)
- Jak2 (Janus kinase 2)
- Lyn (LYN proto-oncogene, Src family tyrosine kinase)
- Mpl (MPL proto-oncogene, thrombopoietin receptor)
- Oxsr1 (oxidative stress responsive kinase 1)
- Rbm15 (RNA binding motif protein 15)
- Sh2b3 (SH2B adaptor protein 3)
- Stat5a (signal transducer and activator of transcription 5A)
- Stk39 (serine threonine kinase 39)
- Thpol1 (thrombopoietin like 1)
- Trem2 (triggering receptor expressed on myeloid cells 2)
- Wbp1l (WW domain binding protein 1-like)
- Wnk1 (WNK lysine deficient protein kinase 1)
